Organism: Mus musculus
Source: Rat Genome Database disease ontology annotations
Evidence codes: IAGP association of genotype and phenotype; ISO sequence orthology

Genes annotated directly (1):
- Tomt (transmembrane O-methyltransferase): IAGP from MouseDO; ISO from CTD; ISO from ClinVar; 1 more

Disease: autosomal recessive nonsyndromic deafness 63
An autosomal recessive nonsyndromic deafness that is characterized by prelingual onset with severe to profound, stable hearing loss and has material basis in mutation in the LRTOMT gene on chromosome 11q13.
Identifier: DOID:0110515
Synonyms: autosomal recessive deafness 63; AUTOSOMAL RECESSIVE NONSYNDROMIC HEARING LOSS 63; DFNB63; LRTOMT-RELATED CONDITION; LRTOMT-RELATED DISORDERS
Parent terms: is a autosomal recessive nonsyndromic deafness
